Organism: Homo sapiens
Source: Harmonizome dataset DepMap CRISPR Gene Dependency
Set type: cell line
Association: gene-cell line associations by sensitivity of cell line to gene knockdown
Measurement: relative cell proliferation

Genes (189):
SOX1, MYCL, IRX2, POLR3GL, TOX3, INSM1, NKX2-1, MFN1, OVOL2, ASCL1, CCNE2, MLEC, TAGLN3, MARCKSL1, ANK2, NFIB, KRTAP9-8, CCL20, EYA2, HDAC1, DNAJC7, FOXA2, MACF1, MTERF1, SMCHD1,
USF3, GEN1, DEFB124, KRT18, GJB5, ESYT2, SSH2, NUAK1, PAH, PLXNB2, MIIP, NOL4, SQLE, FLNA, GJB4, ISL1, SLC52A2, NABP2, RIT2, RNF25, L3MBTL3, MKLN1, SPTBN1, OSM, TMSB4X,
STX12, ILRUN, GTF2I, ATP5MGL, NOSIP, MAP2K6, CSF3R, SPTAN1, ANGPT2, SREBF2, SECISBP2, SPATA6, SUCLA2, BMP8A, ABI2, PSIP1, CLDN23, PBRM1, SRM, TEX29, ALAS1, BMPR1A, GUCA2A, MON2, PQBP1,
MLLT1, SRPK2, ZNF611, H1-6, LAMTOR1, PTPRZ1, FCGR3B, TMEM126B, COL28A1, HEYL, MCRIP1, SPTBN2, SIMC1, EIPR1, TMEM54, CDH15, DOT1L, NUP62CL, VCPIP1, CHPF, FBXL5, RBFOX1, MSANTD1, FOXD4L5, ARHGAP27,
MLN, CAMSAP3, GUCA2B, IL11RA, ABCC5, EVPL, ITGA8, PSMF1, LMOD1, SUCLG1, HTR1D, STX16, SLC35D4, AGBL4, USP17L13, GLB1L, CCL23, KRTDAP, JPH1, TMC8, XKR6, ARID1A, SPECC1L, DPEP1, ESRP1,
RBM12, NYAP2, MIB1, RNFT2, SUSD3, GID8, DUS1L, LIN54, FLCN, NMNAT1, ZRANB1, ECSIT, CEP350, E2F3, COL8A2, GLG1, STAB2, KRTAP17-1, PSD2, WRAP73, KDM1A, OR6X1, LDB1, CNN2, CLNK,
TMEM41B, SPATA31A7, FOXK2, TBC1D31, MNDA, TRIM33, NT5C1A, ZNF664, DDIAS, TAF4, MAP1LC3B, TMEM213, CSRNP1, ZFP69B, CCDC144A, RBM33, PLEKHA5, MEN1, VPS53, MYOZ2, VENTX, ZBTB18, FDFT1, ZNF862, WAC,
IDI1, KIAA0930, BIRC6, RPS6KB1, SHCBP1L, API5, UBA6, NLGN1, TMEM200B, BCOR, WAPL, TSPYL5, ZBTB20, PRKD1

Gene list: NCIH209
Small Cell Lung Cancer cell line (Cancer Dependency Map)
Link: https://depmap.org/portal/cell_line/ACH-000290
